Organism: Mus musculus
Source: Gene Ontology annotations
Aspect: cellular component
Evidence codes: IEA electronic annotation; IPI physical interaction; ISO sequence orthology; TAS traceable author statement

Genes annotated directly (3):
- Tnn: part of, IPI PMID:14709716; IEA; ISO
- Tnc: part of, TAS PMID:10842355; IPI PMID:14709716; IEA
- Tnr: part of, TAS PMID:10842355; IPI PMID:2477380

GO term: tenascin complex
A homotrimeric or homohexameric extracellular matrix complex involved in cell adhesion and cell migration. In mammals, four complexes exist: Tenascin-C, Tenascin-N (also known as Tenascin-W), Tenascin-X and Tenascin-R.
Identifier: GO:0090733
Parent terms: is a protein complex involved in cell-matrix adhesion; is a extracellular protein-containing complex; part of non-collagenous component of interstitial matrix
